Compounds and their targets, DrugCentral
Organism: Giardia intestinalis

nitazoxanide: Pyruvate:ferredoxin oxidoreductase (Q24982; inhibitor; mechanism of action; enzyme)
